Organism: Escherichia coli K-12
Source: Gene Ontology annotations
Aspect: biological process
Evidence codes: IDA direct assay; IEA electronic annotation; IMP mutant phenotype

Genes annotated directly (3):
- corA (Ni(2(+))/Co(2(+))/Mg(2(+)) transporter): acts upstream of or within, IDA PMID:16835234
- rcnA (Ni(2(+))/Co(2(+)) exporter): involved in, IMP PMID:15805538; IEA
- nikB (Ni(2(+)) ABC transporter membrane subunit NikB): involved in, IEA

Further genes annotated to more specific terms (4):
nikE, nikC, nikA, nikD

GO term: nickel cation transmembrane transport
The directed movement of nickel (Ni) cations across a membrane by means of some agent such as a transporter or pore.
Identifier: GO:0035444
Synonyms: nickel cation membrane transport
Parent terms: is a nickel cation transport; is a monoatomic cation transmembrane transport
Child terms with annotated genes: nickel cation import across plasma membrane (5)
